Organism: Homo sapiens
Source: TISSUES (Jensen lab), knowledge channel; confidence from 1 to 5
Aspect: BrendaTissueOBO

Genes annotated directly: confidence 4, UniProtKB-RC (1555):
FGL1, CLCF1, FARS2, COPZ1, ARMH4, SLC25A1, DOCK4, ZNF326, FBXO11, BBOX1, CRIPTO, RANGAP1, PMEPA1, RHBDF2, UPK1A, ANTXR1, PSMC3, EFHB, FXYD4, MS4A12, MAPRE3, IRF3, DDX51, HOGA1, SLC24A5,
TMEM216, ACSM5, GMPPA, FKBP9, F8WBD0_HUMAN, PPM1B, TXNDC12, APRG1, PPIL2, JMJD8, HINT2, POLR2J, MRPS5, RITA1, CLDN8, KLHL22, TFDP2, VEPH1, INSC, TLR4, NR3C1, DNAJB6, COL4A4, MRM1, DDX54,
SH3YL1, ALDH4A1, DYNC1I2, PLA2R1, S100A11, SET, ZNF493, FAXC, SLC10A7, IFRD2, CA7, FUT5, HES1, XRN1, NPDC1, TBCD, DAPK3, UGT3A1, CD320, LIMS3, GLRX3, TXNDC15, COL4A3, PPP6C, NPR2,
SMN1, TPM3, PTK6, TMEM87A, NFKBIA, CLEC2B, RABL6, UTP11, PPFIA4, MPHOSPH6, CXCL5, PRMT9, GRWD1, RHCG, PGA3, DAPP1, ITCH, NCK1, MYO15B, BLTP2, CENPL, STC1, ANAPC13, DIO1, TRPV6,
VNN2, FLRT3, USP34, TIMP3, ARAF, RBMX, INVS, SENP8, RAPGEF3, B3GALNT1, PGM1, UMOD, PGGT1B, DEPDC7, CAPN1, HECTD1, CFH, TRMT2A, ARPP21, DIP2C, MPV17L, MTFR2, TOR1A, TRAM1, BNIP1,
OSTC, SLC23A3, LPCAT2, WRAP53, DNAJC25, VPS16, TMEM138, A8MZD0_HUMAN, STK40, CLK4, GPR146, ITSN1, AGTRAP, PDAP1, MON1B, LYG1, HSD17B7, ENO1, HSD17B11, RPP30, ARID4B, GAL3ST1, TMEM207, TMEM9, CD99,
ABLIM1, HEPACAM2, VKORC1, SRD5A1, NT5C3A, EFHC1, ASS1, TRIB1, LDAH, MYO3B, ZFAND3, TAF10, PLSCR1, GSS, UGT1A9, J3KTN4_HUMAN, CRTAP, MYDGF, SLC23A2, RPS17, RFK, DBT, MID2, PRCP, SEC14L2,
IRF5, ALDH1L1, TMEM163, TRIM45, WDR77, CYRIA, PRODH, ARL17B, ELF3, ACTB, FLII, SERHL2, ZFP41, AOC1, ZCCHC4, PTGES3, SLC22A8, CAPZA2, CTHRC1, BOLA2, KRT33B, SLC4A10, WWC2, ABI3, PAXBP1,
CTSV, ZNF641, SSX4B, SLC22A9, SESTD1, KIAA0319L, PIN4, SLC2A2, CALB1, RRP1, UBE2W, PRUNE2, B3GNT2, OSBP, SPTLC3, KLHDC7A, STMN1, ATP2A3, HSH2D, SHISA4, EMC2, DPP4, RORC, TYK2, RILPL2,
PDZK1IP1, CAP1, ANKRD13C, H0YN99_HUMAN, APOO, NR2F2, CTNS, RNF34, PHACTR2, OPRD1, RUSF1, TIMM8A, SLC13A2, C2orf15, GGT6, MALT1, TM4SF18, ADM, MAGEF1, LMNA, DNAJA3, PCCB, SACK1D, APAF1, SNAPC5,
ING3, MPST, CALM1, SNX10, PMPCA, LIPC, FRYL, CTBP2, MRPL49, SNX21, ZNF394, CSRNP1, BBS4, POP5, GIN1, CLTRN, GHRL, CAT, CEP104, HOXD8, RTTN, UPK3A, PRKCG, TRIM46, KLHL14,
TMSB10, SLC27A2, SLC28A1, VIL1, NVL, USP5, PCK1, USF1, MCCC2, FADS1, ZHX2, PSMA7, NR0B2, STK11IP, SLC12A3, CHDH, TRIM6, RTN3, GM2A, PLCD4, AKIP1, TLE2, TAF1A, DUT, BMPR2,
SCTR, ATP6V1A, MBD5, YIPF5, PCSK7, GBA2, PARK7, CBX5, HACD3, ARPC4, SLC7A13, NAT14, TBX3, PNISR, GPX3, HPS3, PLEKHG3, NPHP4, MRPS30, SULT1C2, TRIP6, SNX8, SERF2, CGGBP1, RWDD3,
MMADHC, RSL24D1, PLOD2, ANP32A, SDC1, CD70, SMN2, ZNF365, REXO2, ARL1, VMP1, SLC23A1, GNL2, ZNF566, ATG4A, FER1L6, NOX5, TBC1D7, PCSK6, CDH6, AQP2, CD151, PGRMC2, ILDR1, DMRTA1,
TREH, AGPAT2, NRAS, ELMOD1, TINAGL1, UFC1, PMP22, SMARCA1, LRRN4, MROH7, TAFA1, ASB2, GC, PPP2R5D, HAUS4, DRC8, CALCOCO1, PDCD10, AHCYL1, ANAPC15, CALM3, GUCY1B1, PLLP, DEFB1, ALKBH6,
KCNIP2, NOL9, GGPS1, ATP5F1E, FOXI1, TNRC6A, COLEC11, KGD4, NUP62, FKBP14, TSPAN15, MTCH1, ACAT2, PAIP1, PACS1, BLCAP, PKHD1, TMEM52B, RPL14, DPP3, PIP4P2, RPL23, IRX2, DMTN, PARP3,
ABHD12, CCT3, HAO2, SLC29A4, HOXD4, ATG7, SNU13, SLC30A8, GALNT9, BRINP1, NCAPH, GYS1, NGRN, NUDC, VPS72, FAF1, TXNDC9, NDUFA12, FXYD3, FABP1, OPCML, SLC17A3, CORO1A, TP53, ZNF148,
GTF2F2, MTNAP1, SLC7A9, CCDC90B, SRXN1, RORA, PNPLA1, PLA2G1B, ST7, CYP4V2, IDI1, CEP57L1, HPSE, SMAD2, ZNF841, RABAC1, TOR1B, SLC60A2, ASPM, GPATCH1, SLC4A7, OXA1L, CYP2C8, GRHL3, SAV1,
ATRAID, ACMSD, SPP1, NOAZFP, ZNF7, GMNN, SLC36A2, TFB1M, AIF1L, C1GALT1, GDF3, CEP57, ACSM2A, SLC60A1, ARSL, SSX4, ANK3, KRT23, CASR, PUS7, ATP1B1, SCYL3, TST, NDRG1, STX16,
RDH11, RGS9BP, S100A5, NEURL4, GPAT3, CCNQ, RPL36, ZNF236, FAM151A, RILP, POLR1F, COX6B1, TVP23B, ATP13A1, PKD1L2, ACOX2, SLC66A1, RAN, RPS16, MDK, DFFA, SUPT20H, NDUFS1, SIGMAR1, CALM2,
PRR5, ALDH18A1, AMACR, KIF22, NAGK, TMED3, SLF2, PEX5L, RNF24, GPX2, EZR, HARS2, GRTP1, CDK5RAP2, CDKN2C, UFM1, NUP42, ZNF438, PEX2, ELMO1, QSOX1, SNX9, GLIS2, GSTP1, ZNF410,
IRS4, SLC22A3, CCNH, ZCCHC17, TMX2, POLD4, CNOT8, PDE7A, SLC33A1, SLC43A3, ELAPOR2, FANCG, HEATR6, FPGT, SLC22A13, GALNT6, CLNS1A, DNAJC22, DHRS12, EPHB1, ARL4C, SYNCRIP, FTCD, GINS4, TMEM39A,
UBR4, TBC1D31, TMEM161A, ZC3H11A, TSPAN13, FDFT1, CDCA7, PGA5, CGNL1, CYP27B1, GFPT2, GNPDA2, SLC7A7, ARSD, SCNN1A, ESRRG, LBH, ZHX1, OSTF1, ARHGEF10L, LZIC, PNPT1, FHIP1B, CLPTM1, MTTP,
LYSMD3, CRYZ, LEO1, VTA1, SPAG9, C1orf198, XXYLT1, CCDC14, GGCT, U2SURP, ZNF343, CMTM4, SPMIP4, QTMAN, TMEM53, CHIA, COBLL1, ARG2, CTH, MICU2, ICE2, LSM3, NOB1, SORBS2, PPFIA2,
LIMS4, PGAM5, SLC2A6, ARHGAP10, DLAT, TMUB1, HIF3A, MOCS1, H3BMM0_HUMAN, ZNF215, CDAN1, FEM1A, SF1, F8, PSMB5, CARD8, PAX8, E2F4, TFF1, CHAC2, SLC7A10, ATP6V0D2, TNS3, SLC6A13, HNMT,
SDCBP, ELK1, ACVR1B, IGSF11, NDUFC2, VAMP4, MRM3, LGALS9, EHBP1, RPS24, IGSF8, USB1, ERG28, PAAF1, OTUD5, GATB, KDELR3, SLC39A5, ATP5PF, ETV6, OXCT1, UBE2M, RXRA, MCCC1, NR2F6,
KCNE4, EPM2A, TMEM51, PRMT2, FASTKD4, KLHL3, TNNI1, FGF13, AKR1B1, P2RX5, SLC34A1, NDUFA8, NDUFA2, A8K9N1_HUMAN, SPHK1, HGD, CUZD1, CLCN5, RNPS1, KL, LRG1, TMEM35B, RALGAPA2, DPM1, SIRPA,
CHMP4C, ZNF396, KCNQ1, CLIC5, TSEN34, TRAK1, LMBR1L, FSTL1, RAB5B, TOM1L1, HYAL2, SLC66A2, KCNJ15, GBF1, SPR, XYLB, SNX24, CAV2, NONO, NUPR1, DIS3L, LDHB, SUMO3, PDPK1, RBBP7,
ZMYND10, HHLA2, KRR1, UBAP1, KCNK5, GTF3C5, DNAJB12, TWF2, ZDHHC9, NEK6, ATP6V0A4, GFRA1, DPCD, GHITM, AUNIP, ZNG1A, SDR42E1, RPL27A, DMRT2, NPRL2, DPH2, MAP2K6, FRMD3, CSTF2, MUC20,
RNF13, RND3, SLC17A4, C1orf115, SZT2, PAQR5, NUDCD2, HEG1, SLC5A10, TKT, INSRR, AP2S1, ETNPPL, SLC22A15, HMOX2, C11orf87, CA2, SURF1, SYMPK, ZNF219, GDNF, CETN2, GPHN, HSD11B2, DPYS,
AGRN, DKK3, GALNT11, WDR83, RNASEL, DHX32, CENPS, GYPA, SLC35A5, CYGB, TRAF2, ATP6AP2, TNFRSF11B, DPY30, PAWR, NPR1, IL10RB, EYA1, RPA2, CLIC4, MME, BNIP3L, HPS6, CLCNKA, EIF4G2,
MLH1, DGUOK, TUBGCP6, PARD6A, DOCK7, LYPD1, ATP6V1B1, SVIL, POLR2C, SLC26A6, ABCC4, DDAH1, PTPMT1, MMP7, CFLAR, ABCB8, CDKN1B, SHISA5, SCNN1B, MARVELD1, RGS2, CDH16, ARHGEF28, SLC26A1, GCA,
MLC1, VEGFA, SERPINA3, SCNN1G, AASDHPPT, ESYT1, UPK2, ELF5, KCNK1, TIMM17A, SLC28A2, WAC, PFKL, LIN7B, KAT14, ZNF639, ABHD14B, CRTC2, NOL3, TOMM34, KNSTRN, GLYATL1, CDCP1, MOB4, A8K613_HUMAN,
ACOT4, SMS, NPL, VTI1B, ACTR1A, CMKLR1, DYNC2LI1, SYNPO, FYRD1, NOS2, ZNF350, RNF8, TMEM175, SLC4A9, AACS, VEGFC, HECTD4, MMP21, DYNLRB1, FPR1, RPL27, MRAP2, AQP1, AP2M1, SPTLC1,
RNF186, PEPD, MR1, CABIN1, XPNPEP2, NFYB, APOBEC3G, UBL5, PGAP2, MAN1A1, SLC22A5, ZNF618, FNDC3B, PLAU, AGTR2, RHPN2, RGL3, MPPED2, ATP2A2, CLDN15, VIPAS39, PCTP, UPK1B, GALNT4, ESRRA,
STRIP2, CASK, ALDH8A1, PHACTR3, AGMAT, TRIM34, SUCNR1, KCNJ16, GLIPR1, GDE1, DHH, METRN, AGXT2, NAPSA, PDGFRL, CCNI, DOK5, IGFBP3, CTSH, PLA2G15, HUS1, FTL, UBASH3B, PKN1, PTGER3,
SYCP2, TGS1, HNF4G, NCAM1, SRRT, STAU1, PCYOX1L, KISS1R, ZNF335, TRIT1, SKIL, DNM3, PML, PODN, ARHGEF40, MARK3, CASP9, ASB3, PCSK5, PISD, SH3GLB1, DIAPH3, EDN2, GOLM2, ADAR,
USP21, SLC22A12, CHMP6, MKLN1, SLC6A12, NMNAT3, TMEM174, STC2, FABP4, HAVCR1, NFATC3, FN3KRP, RPL36AL, ARHGAP5, RIBC2, TKFC, NRP1, SLC22A16, RDH12, TSPAN2, SEC63, SLC3A1, PGM2, CNDP2, SLCO4A1,
CYP4A11, TBC1D16, ZNF581, MLPH, FUT6, UNC13B, PAFAH1B1, LMO2, KLK1, ETV1, UGT1A10, NCOA7, UNC93B1, ZNF354C, OGDHL, SARDH, WSCD2, RAB6A, EARS2, WFDC1, TCIM, RNF135, EHHADH, POLN, UQCRB,
FAHD1, UBE2V2, MUTYH, KIF2C, EGF, ELOVL1, TEF, SLC35B3, GGT1, MEAK7, CDK5RAP3, FXYD2, TMEM14B, SLC6A8, VAMP3, DPEP1, ATAD3C, ZC3HAV1, MED15, ARF1, SLC30A4, PTCD1, C18orf54, CPT1C, TGFA,
SAR1A, MTARC1, AKAP5, MAIP1, NSA2, KCNS3, ENPEP, ZNF213, GPATCH4, SOX13, PSMA4, TAB3, SLC14A2, DOCK6, STAT3, SCRN3, TIGD5, RAB6C, TRAF3IP2, KCNK10, BICDL1, RAP1A, SLC35F6, CRIPT, PRICKLE3,
RNASE7, TSHZ1, KNG1, PCCA, IMPA1, PKM, COQ3, CALCR, GALNT10, CDC73, LIMS1, PLAA, ATP5F1C, C1orf56, NF1, POLR2L, GPX1, ICAM1, CELA3B, TNS2, CTXN3, ACSF2, NPR3, BPTF, THRB,
EPS8L2, SLC7A8, EPC2, BZW2, PTPRO, P3H4, STXBP2, PARP6, SLC35H1, EGFLAM, PTH1R, WDR72, ANO10, MIOX, RNF7, PAX2, C5orf15, RNF216, LMF2, CYP4F2, SLC13A1, OLA1, EMILIN2, NOXA1, SLC9A1,
GFAP, GRN, FBP1, EIF1B, SMOX, VAV2, COCH, PSCA, SLC47A2, PSMB7, TGFBI, QPCTL, SLC16A4, RPLP2, SLC6A18, PARP10, AQP6, ZNF385D, METTL1, WDR81, SMAD1, SERPINB7, GLYAT, PATJ, ADPGK,
EVC2, SNX11, NUDT16, GLRX, TMEM154, AGA, UGT2B7, NR3C2, SMARCAD1, EMSY, CHURC1-FNTB, HYI, UCKL1, PRMT6, ATP1A4, PPP2CB, ERLEC1, PLXNA4, TFEB, KRABD5, FAM171A1, CXCL8, CLEC4E, PROM2, DIDO1,
NME7, PIGP, DPY19L2, TMEM63A, PSMD13, SLC4A4, CLDN1, ZBTB20, NECTIN3, SLC1A5, TMEM38B, VKORC1L1, SLC25A36, COMMD10, BSND, CC2D1A, BCL7A, KCNV1, ACSM3, ATP6V0B, DUSP6, COL4A6, FRK, DNPH1, LRP6,
MAT2A, STMN2, KIRREL1, COL4A5, PDLIM7, EEF1E1, MOGAT1, LTAP1, GAS6, AKR1A1, CNN3, CCM2, NPHS2, TMEM11, UQCRFS1, APBB2, EPHX2, TOR3A, EIF4E2, WARS2, ANKRA2, PLAAT4, APC2, LXN, ADM2,
IYD, CTSF, MRPL48, TRPC4, PSPH, COMMD8, THRA, P2RX4, HIKESHI, OAT, CUL2, NIPBL, NDUFB5, UPP2, ASPA, SLC17A9, LMF1, ARHGAP21, FXR2, RAB42, SULT1A4, YIPF6, LYPD3, STARD3NL, CCDC134,
NDUFV1, NOX4, MLF1, PIM1, P2RX1, SH3BGRL, HES4, STIM2, PLEKHM2, CRHBP, COTL1, RANBP6, PTMS, DNASE1, PCBD2, OCRL, CPSF6, RNLS, SLCO1C1, POU5F1B, NAA60, FCHO2, CYRIB, HNRNPA1, NRF1,
ABHD12B, COL18A1, TRPV4, ATP12A, LARGE2, TPD52L2, SGSH, KLRC1, NUTF2, GRHPR, DHRS7B, ERH, MTMR14, CTSD, PTGER1, ZC3HC1, AHNAK2, DAO, GJB3, CNPPD1, KYAT1, CRP, HDGFL2, WDFY3, SLC4A11,
KLHDC2, PTPRA, TCEA1, HDAC8, PYROXD1, SLC7A11, TLE1, PARD3, TRIO, HKDC1, MALL, TNFRSF9, CATSPERZ, GRIK4, AVEN, RPA3, CERS2, CYP4A22, MITF, GPR17, TPMT, MICU1, GK5, DYRK4, DDIT4,
SPN, PRDX1, ERCC8, NEDD4L, RARRES2, SERTAD4, DCAF16, RPL8, LIPT1, EFCAB7, USH1C, FN3K, LLPH, NDUFS4, PAM, PANK4, SC5D, QPRT, MED7, SF3B2, KCNJ10, KDF1, SNRPA1, KALRN, SPATA13,
PJA1, PLVAP, SLC38A5, FSTL5, KRT8, SLC5A2, MBIP, ACP2, NME5, SECTM1, TMEM14A, CHMP5, COMMD1, RSRC1, TGDS, SLC20A1, NDUFS5, MED21, TAB2, NSL1, NAP1L2, RPP14, CSF1, LRRC8E, NCLN,
CLN6, KANK4, IRX2-DT, SLC7A1, TTPA, SLC38A7, YBX3, BHMT, SP100, IL18, DISP1, HNF4A, SLC13A3, AURKA, PCDHB14, FOLR1, TNFAIP8, ADAM15, ARSF, TUFM, TMEM183A, NUGGC, TRPM6, TSC22D1, HADHB,
SLC29A3, WNK4, CTC1, ARMCX3, OCIAD2, RBM41, RGS9, THYN1, BRMS1, IDH1, SLC22A6, BCL2L15, TTC19, CALCOCO2, GUCY1A1, SLC6A19, AQP3, GTPBP4, ACER3, NECAP1, CNRIP1, TUFT1, SLC35G1, SLC15A2, OPA3,
SLC22A2, AZIN1, UQCR10, ALDH7A1, GPRASP2, SNAP47, GNS, COL6A1, RTL4, GAS2, SLC22A11, STX5, AMOTL2, PPP1CA, DEPDC4, PRUNE1, CLIC3, SLC34A3, DCTN5, PARVG, ARPC4-TTLL3, NHERF2, XRCC6, ZYX, CD40,
GATM, CYP27A1, BIRC7, ATP7A, ZMIZ2, PLEKHO1, DNAH6, FNTB, BTD, CLEC7A, GFER, HCAR1, CRELD1, PLG, WNT5A, FAAH2, ADRA2C, RGS3, ALG13, SNAPC1, PAQR3, IL6R, FAM222B, PIP5K1B, BHMT2,
FAM114A1, PSMC6, NEMF, MGAT1, RRN3, GIGYF2, LRP2, BOLA2B, ARF4, PRKCI, MYO1C, SLC2A9, SLCO3A1, SCN3A, POPDC2, ASPG, GSTT1, RBM25, CDK7, MRPS6, MMP26, TSNARE1, CLDN19, CLDN10, CARNS1,
LITAF, FGF9, GPRC6A, WDR24, ATP5ME, AIFM1, STEAP3, CELSR1, GNAI2, FAS, SLC39A11, AFAP1, CRCP, LFNG, SLC9A3, NECAB1, MGST3, B5MC82_HUMAN, GMFB, ZMYM5, PGA4, PPT2, KRIT1, NAALADL2, SPG11,
PSMA3, STK32A, RNF19B, AAAS, ACTR6, GRK4, HERPUD2, SNRPN, AVPR2, KCNH6, TINAG, BCAR3, SLC22A7, RBBP6, MRPL30, PC, KCNK3, MORF4L1, RMND1, DHTKD1, ATP5MG, RUBCN, CTRC, SPTSSA, MRPS11,
CLCNKB, KRTCAP2, RBP5, TMCC1, FBXO6, F2RL1, AMY2B, NOL7, ATP5MF, GPR137B, P2RY2, SLC17A1, SLC39A1, RPL28, ITGB5, CERKL, PSAP, NFE2L3, PSPC1, PORCN, ZFHX4, UFL1, CCNO, PTGR1, CA12,
GRINA, ATP6AP1, GRB10, RINL, GPR87, LOXL2, KATNAL1, ZFAND6, OSR2, VPS4A, PM20D1, CCL2, SYNE1, ATP6V1B2, SULT1A3, EGFL7, GAPDH, PQBP1, KCNJ1, MT2A, TMEM106A, HHIPL2, APLN, TGM2, ARL17A,
KLF15, HTRA2, CENPW, S100A16, CDCA8

Term: urinary system
The organs and passageways concerned with the production and excretion of urine, including the kidneys, ureters, urinary bladder, and urethra.
Identifier: BTO:0003092
Parent terms: part of urogenital system
Child terms with annotated genes: kidney (1349); ureter (3); urinary bladder (231)
